Organism: Homo sapiens
Source: Harmonizome dataset HMDB Metabolites of Enzymes
Set type: metabolite
Association: protein-metabolite associations by manual literature curation
Measurement: association by literature curation

Genes (34):
MOGAT1, CD36, MOGAT2, LIPC, LIPG, MTTP, APOA4, LIPA, APOC3, P4HB, LIPE, MGLL, PLB1, CETP, MOGAT3, APOB, PNPLA3, CPT1B, CPT2, DGAT1, LPL, APOE, DGAT2, PNLIP, APOA5,
PNLIPRP2, CPT1A, APOA1, PNPLA4, CEL, CES1, SLC27A1, LIPF, PNLIPRP1

Gene set: TG(20:4(5Z,8Z,11Z,14Z)/18:1(11Z)/22:5(7Z,10Z,13Z,16Z,19Z))
Link: http://www.hmdb.ca/metabolites/HMDB54119
